# compound 15a [PMID: 32069401]

Organism: Homo sapiens
Source: Probes & Drugs

Targets (6):
- MTOR (mechanistic target of rapamycin kinase): inhibitor; biochemical pActivity 7.68
- PIK3CD (phosphatidylinositol-4,5-bisphosphate 3-kinase catalytic subunit delta): biochemical pActivity 9.3
- PIK3R1 (phosphoinositide-3-kinase regulatory subunit 1): biochemical pActivity 9.7
- PIK3CA (phosphatidylinositol-4,5-bisphosphate 3-kinase catalytic subunit alpha): biochemical pActivity 9.7
- PIK3CB (phosphatidylinositol-4,5-bisphosphate 3-kinase catalytic subunit beta): biochemical pActivity 9.24
- PIK3CG (phosphatidylinositol-4,5-bisphosphate 3-kinase catalytic subunit gamma): inhibitor; biochemical pActivity 8.92
